Gene list: HDQ-P1
Species: Homo sapiens
Database: Harmonizome dataset Sanger Dependency Map Cancer Cell Line Proteomics
Description: cell line derived from Breast Carcinoma Tumour (Cell Model Passports, SIDM01062)
Link: https://cellmodelpassports.sanger.ac.uk/passports/SIDM01062
Set type: cell line
Association: gene-cell line associations by differential expression of genes across cell lines
Measurement: protein expression by mass spectrometry

Higher abundance (99):
ACADVL, ACO1, AFG3L2, ALB, ALG11, ANPEP, ARL6IP6, BCKDHA, BCKDHB, BRIX1, CALR, CBR4, CRYBG3, DACT3, DHRS1, DHTKD1, DMD, DNAJC3, DPAGT1, EBNA1BP2, ELAVL1, FAT1, FKBP8, FYTTD1, GALK1,
GCDH, GGACT, GSTK1, GTPBP3, HACL1, HLA-H, HOXD3, HSD17B8, ILF2, KANK1, KDM2A, LAMP1, LOC105371061, MICAL1, MPPE1, MSK32, MTCH1, MYH14, NADK2, NEFH, NUP155, NUP35, NUP88, NUP98, OSBPL11,
OXCT1, PAFAH1B1, PCCA, PCCB, PHB1, PHYH, PIGK, PIGS, PLAA, PNP, PNPLA6, PODXL, POSTN, PPAT, PPID, PRKCSH, PSMG1, PTBP3, PTPN2, RAB12, RARRES1, RNF5, RPTOR, SASS6, SCRIB,
SDHA, SPG7, SPTBN2, SSBP1, SUCLA2, SVIL, TAPBP, TECR, TFDP1, TIMM44, TMEM205, TMPPE, TP53, TSC2, TSR1, TWSG1, UBAC2, UQCR10, UQCRC2, UQCRQ, VAPA, VPS37C, WIZ, ZCCHC9

Lower abundance (99):
ACLY, ADISSP, AGPAT5, ALDH9A1, APEX1, ARF5, ARFGAP1, ATP6V1A, ATP6V1B2, ATP6V1E1, BAG3, CACNA1F, CDCA3, CKAP5, CNOT1, CNOT3, COPG1, COPS3, COPS8, CSDE1, DDX3X, DR1, DTYMK, DYNLL2, EHD4,
EIF3D, EIF3J, EIF3M, EIF4A1, ELAC2, EXOC6B, FASN, FMNL2, GABPA, GFPT1, GMEB1, GMPPB, GOT1, GSPT1, HEXIM1, HNRNPA1, HPYR1, IPO4, KHSRP, KIDINS220, KIF2A, LOC101928236, LRRFIP1, LTA4H, MCTS1,
MED22, MED24, METAP1, NAA15, NACA, NACA2, NAGK, NARS2, NRF1, PFDN1, PGAM1, PGM2, PKM, PPM1G, PRPF31, PUF60, QDPR, RABL6, RANBP10, RFX5, RPP25L, RPS24, RXRA, SEC31A, SPAG9,
SREK1, SRP54, TBCB, TCEA1, TFB2M, TPRKB, TRC-GCA13-1, TRIP10, TSLIG3B, TUBB4A, U2AF2, UBA1, UBE2K, UBE2M, UBE2Z, UMPS, USF1, USP10, XRCC6, YBX1, ZFYVE19, ZGPAT, ZNF800, ZW10
